USP13 (Homo sapiens): relations recorded in MSigDB transcription factor motif sets

USP13 has its expression controlled by CDC5L; JUN; MEF2A; NFE2; NFE2L2; PAX5; PITX2; POU3F1; REPIN1.